Organism: Homo sapiens
Source: Probes & Drugs

Targets (9):
- AURKB (aurora kinase B): biochemical pActivity 5.41
- FBXO3 (F-box protein 3): biochemical pActivity 5.0
- FFP: biochemical pActivity 5.1
- GAA (alpha glucosidase): biochemical pActivity 5.3
- L3MBTL1 (L3MBTL histone methyl-lysine binding protein 1): biochemical pActivity 6.15
- MAPT (microtubule associated protein tau): biochemical pActivity 4.45
- MEX-5: biochemical pActivity 4.76
- POLB (DNA polymerase beta): biochemical pActivity 4.85
- POS-1: biochemical pActivity 4.74

Compound: Myricitrin
